# keratosis palmoplantaris striata 2

Organism: Homo sapiens
Source: Alliance of Genome Resources disease annotations
Evidence codes: IAGP association of genotype and phenotype

A keratosis palmoplantaris striata that is characterized by linear hyperkeratosis of the palms, which is particularly evident in affected individuals who perform manual labor and that has material basis in heterozygous mutation in the DSP gene on chromosome 6p24.

Associated genes (1):
- DSP (desmoplakin): implicated, IAGP

Identifier: DOID:0081109
Synonyms: Keratoderma, Palmoplantar, Striate Form II; Keratosis Palmoplantaris Striata II; KPPS2; PPKS2; SPPK2; Striate Palmoplantar Keratoderma II
Parent terms: is a autosomal dominant disease; is a keratosis palmoplantaris striata
